Phenotype: abnormal epidermal melanocyte morphology
Species: Mus musculus
Database: Mouse Genome Informatics, Mammalian Phenotype annotations of single-gene genotypes
Description: any structural anomaly of the cells that produce pigment in the epidermis
Identifier: MP:0009388
Synonyms: abnormal epidermal melanocytes; abnormal interfollicular melanocyte morphology
Parent terms: is a abnormal melanocyte morphology; is a abnormal epidermal pigmentation

Genes whose perturbation gives this phenotype (4):
- Bace2 (beta-site APP-cleaving enzyme 2): Bace2<tm1Bdes>/Bace2<tm1Bdes> PMID:23754390
- Ece1 (endothelin converting enzyme 1): Ece1<tm1Reh>/Ece1<tm1Reh> PMID:9449665
- Lmna (lamin A): Lmna<Dhe>/Lmna<Dhe> PMID:20376364
- Myo5a (myosin VA): Myo5a<tm1a(KOMP)Wtsi>/Myo5a<tm1a(KOMP)Wtsi> PMID:24721909
